# FOXF2_TARGET_GENES

Organism: Homo sapiens
Source: MSigDB 2026.2.Hs, GTRD transcription factor targets

Genes containing one or more binding sites for UniProt:Q12947 (FOXF2) in their promoter regions (TSS -1000,+100 bp) as identified by GTRD version 20.06 ChIP-seq harmonization.

Members (13):
- RBFOX1 (RNA binding fox-1 homolog 1)
- NMBR-AS1 (NMBR antisense RNA 1)
- LINC02054 (long independently transcribed non-coding RNA 2054)
- HOXA2 (homeobox A2)
- FLJ40288 (Putative uncharacterized protein FLJ40288)
- IGLJCOR18 (immunoglobulin lambda joining-constant/OR18 (pseudogene))
- HNRNPA3P17 (HNRNPA3 pseudogene 17)
- GLI2 (GLI family zinc finger 2)
- MYLK3 (myosin light chain kinase 3)
- RAB40B (RAB40B, member RAS oncogene family)
- ENSG00000273828
- HPCAL1 (hippocalcin like 1)
- SLC35H1 (solute carrier family 35 member H1)

Publication: PMID 30445619
Exact source: Q12947
